GO term: negative regulation of intracellular estrogen receptor signaling pathway
Species: Xenopus tropicalis
Database: Gene Ontology annotations
Description: Any process that stops, prevents, or reduces the frequency, rate or extent of the activity of an intracellular estrogen receptor signaling pathway.
Identifier: GO:0033147
Synonyms: negative regulation of estrogen receptor signalling pathway
Parent terms: is a negative regulation of intracellular steroid hormone receptor signaling pathway; is a regulation of intracellular estrogen receptor signaling pathway
Regulates: negatively regulates estrogen receptor signaling pathway
Aspect: biological process
Evidence codes: IBA biological aspect of ancestor; ISS sequence or structural similarity

Genes annotated directly (3):
- cnot1 (CCR4-NOT transcription complex subunit 1): acts upstream of or within, ISS
- kank2 (KN motif and ankyrin repeat domains 2): involved in, IBA
- strn3 (striatin 3): involved in, IBA
